negative regulation of reactive oxygen species biosynthetic process
Canis lupus familiaris, Gene Ontology annotations

Any process that stops, prevents or reduces the frequency, rate or extent of reactive oxygen species biosynthetic process.

Identifier: GO:1903427
Synonyms: down regulation of reactive oxygen species anabolism; down regulation of reactive oxygen species biosynthesis; down regulation of reactive oxygen species biosynthetic process; down regulation of reactive oxygen species formation; down regulation of reactive oxygen species synthesis; down-regulation of reactive oxygen species anabolism
Parent terms: is a negative regulation of biosynthetic process; is a regulation of reactive oxygen species biosynthetic process; is a negative regulation of reactive oxygen species metabolic process
Regulates: negatively regulates reactive oxygen species biosynthetic process
Aspect: biological process
Evidence codes: IEA electronic annotation

Genes annotated directly: involved in, IEA (5):
ABCD1, ABCD2, COXFA4L2, HIF1A, INS
